Organism: Homo sapiens
Source: Harmonizome dataset Reactome Pathways 2014
Set type: pathway

Genes (7):
NEK6, CDK1, NEK9, NEK7, CCNB1, CCNB2, PLK1

Gene set: Activation of NIMA Kinases NEK9, NEK6, NEK7
Link: http://www.reactome.org/PathwayBrowser/#/R-HSA-2980767
